# HOXD3 (homeobox D3)

Organism: Homo sapiens
Source: ChEA3 tissue library, osteoblast
Content: genes co-expressed with the factor in samples of this tissue

Co-expressed genes (299):
HOXD4 HOXA9 HOXD8 AC009336.19 HOXA10 HOXA7 HOXC9 HOXC5 HOXA3 RNASET2 HOXC8 HOXD9 HOXA1 COMP HOXA13 TBX15 TPM3P8 FGF7P1 HOXC4 SH3TC1 HOXA5 SCN8A DDO LLNLF-176F2.1 CHI3L1
CCN6 PTX3 HOXC6 DUXAP8 ICAM2 ANKRD20A5P AK2P2 HLX RP3-507I15.1 GTF2IP20 DUXAP9 HOXA11 ATF7IP2 SOX13 FAM20A NPIPB3 HOXA2 NPIPA7 HAND2 MCTP2 C11orf21 NRP2 RP11-255I10.1 HOXA6 KIZ
FAM157A IBSP CYP4F35P LA16C-60H5.7 HOXA4 GOLM1 EGFLAM HLA-DPA1 COL10A1 AKR1C3 CLEC2D RPS20P22 RP11-496I2.5 CCDC68 RP11-934B9.3 HOXD1 FERD3L ANGPT1 KCNK15 HOXC10 MTRNR2L4 AC098614.2 AL589743.1 KCP FTLP10
APOL1 SLC25A37 ARHGEF3 KB-226F1.4 OFD1P2Y ERV3-1 FTH1P15 PTGFR RP11-144C15.2 DNAJC1 HSBP1L1 SRGAP1 DCUN1D3 SPATA20 RBM22P3 RP11-296A18.5 CBR4 OSBPL3 PMS2CL FMO2 STIM1 RP11-810P12.1 ROS1 CARS2 RP11-568K15.1
HGF CH507-396I9.7 FOXI3 MTRNR2L5 PTTG1IP IL20RB ANKRD30BP1 SLC27A1 ARHGEF34P TBX19 NBEAP3 SPAG17 GGCX EIF5AL1 ABCC3 RP11-206L10.2 SIL1 SKAP2 MTRNR2L2 DNM1P33 NBEAL1 ABCA7 ADAMTS16 RP11-231C14.4 SPDYE5
URB1 CALCOCO2 IRX3 RP11-483K5.2 RP11-834C11.12 ALPK1 AC108938.5 SCN2A PPIAP11 CPSF4 LINC01347 CFL1P6 NR2F1 RP11-386G11.11 ACSS3 NBPF6 GALNS HLA-DPB1 SERPINF1 GAS7 RAPGEF3 DOK1 ENOSF1 RXFP2 IFI30
KCNS1 VN1R2 PPFIBP1 CUL7 RP11-119H12.1 LOC100421166 HNRNPA1P14 MTATP6P1 ZNF728 MT-ND4 ANTXR2 ABCA6 TRPV2 MTRNR2L3 AKR1C2 MARVELD2 ERN1 MTRNR2L6 ARHGAP27 NRN1 CRYBG1 BNIP3P1 GCLC POLM PTPRD
MRO CPM MXD4 RP11-146E13.5 DCLK2 MGST1 ST13P12 CTD-3006G17.2 RPS7P8 SLPI CSRNP3 PC YAP1P1 CXADRP2 CFI NF1P4 AP1B1P1 LDOC1 RP11-803A13.1 PMS2P3 CENATAC NBPF25P PDXK VDR GAS6
SNAPC1 CCL28 SREBF1 SEMA3C MMP13 TLR4 ARHGEF5 MROH1 MME RPS4XP11 CBX4 ZNF117 BEST1 MILR1 CTSZ TENT5D DENND10P1 RP11-34P13.15 AC073072.7 HEXB RP11-671M22.4 CTXN3 INSL5 CD74 VEGFC
FRG1BP MTND5P11 DYRK1B IGF2BP2 LRP2BP IER5L MCOLN3 DPH1 ANGPTL7 SLC8B1 BAIAP2L1 AF111168.1 CCDC170 CTD-2021A8.3 TRIM29 C3orf80 FRMD7 RP11-166B2.1 CTD-2192J16.20 SLC44A1 C5AR1 ROR2 PNRC1 RP1-37E16.12 FAM231D
HLA-DRA AKR1C8 SMG1P7 KLHL3 ETV1 CLEC3B SPP1 RHOT1P1 NCBP2L FOXO1 OR7E87P HHIPL1 KRT223P RP11-757O6.6 HLA-DRB1 RARRES2P2 STMN2 GSAP SSTR5 AFF1 RP11-1113L8.6 CYP4F27P SPDYE16 RP11-472I20.5 PLA2G5
CERCAM EEF1A1P16 USP32P3 EXTL2P1 RP11-430A19.2 HMGB1P9 RP11-136F16.2 CIDEC RP11-543B16.2 ILF2P2 NBPF11 PRCD ADRA2A CASP5 ALDH1A2 ANKRD30B RP11-535I24.2 SALL4 RCN1P2 SLC48A1 TMEM196 ITGB8 HCLS1 MTARC1
